Disease: spinocerebellar ataxia 14
Species: Rattus norvegicus
Database: Rat Genome Database disease ontology annotations
Description: An autosomal dominant cerebellar ataxia that is characterized by progressive ataxia, dysarthria and dysphagia, has material basis in mutation in the PRKCG gene.
Identifier: DOID:0050964
Synonyms: PRKCG-related condition; PRKCG-RELATED DISORDERS; SCA14; spinocerebellar ataxia type 14
Parent terms: is a autosomal dominant cerebellar ataxia
Evidence codes: ISO sequence orthology; ISS sequence or structural similarity

Genes annotated directly (1):
- Prkcg (protein kinase C, gamma): ISO from CTD; ISO from OMIM; ISO from ClinVar PMID:14676051; 1 more
